# kars

Organism: Homo sapiens
Source: Harmonizome dataset GeneRIF Biological Term Annotations
Set type: biological term
Association: gene-biological term associations from literature-supported statements describing functions of genes
Measurement: association by literature curation

lysyl-tRNA synthetase. Aminoacyl-tRNA synthetases are a class of enzymes that charge tRNAs with their cognate amino acids. Lysyl-tRNA synthetase is a homodimer localized to the cytoplasm which belongs to the class II family of tRNA synthetases. It has been shown to be a target of autoantibodies in the human autoimmune diseases, polymyositis or dermatomyositis. Alternatively spliced transcript variants encoding different isoforms have been found for this gene. [provided by RefSeq, Jul 2008] (NCBI Entrez Gene Database, 3735)

Genes (5):
GRIK5 SLC6A2 KARS1 GRIK2 CALR
